# carbohydrate:monoatomic cation symporter activity

Organism: Homo sapiens
Source: Harmonizome dataset GO Molecular Function Annotations 2023
Set type: molecular function
Association: gene-molecular function associations from curated gene annotations
Measurement: association by literature curation

Catalysis of the transfer of a solute or solutes from one side of a membrane to the other according to the reaction: sugar(out) + cation(out) = sugar(in) + cation(in). (Gene Ontology, GO_0005402)

Genes (11):
SLC17A5 SLC23A2 SLC2A10 SLC2A9 SLC5A1 SLC5A10 SLC5A11 SLC5A2 SLC5A3 SLC5A4 SLC5A9

Link: http://amigo.geneontology.org/amigo/term/GO:0005402
